Organism: Homo sapiens
Source: DSigDB
Evidence: text mining of abstracts

Genes named with it (3):
- SLC9A6 (solute carrier family 9 member A6): PMID 22138067, 23936095, 22644033, 23548688, 19915879, 21545717
- KSR1 (kinase suppressor of ras 1): PMID 22122863, 21815455, 22264693, 22815801, 24145537, 19943031
- AMBP (alpha-1-microglobulin/bikunin precursor): PMID 22926565, 21674895, 22323032, 21696732, 23006631, 25011219

Compound: Fosfomycin sodium
